# p granule

Organism: Homo sapiens
Source: Harmonizome dataset COMPARTMENTS Text-mining Protein Localization Evidence Scores
Set type: cellular component
Association: protein-cellular component associations from automated text-mining of biomedical literature
Measurement: association by text-mining

A small cytoplasmic, non-membranous RNA/protein complex aggregates in the primordial germ cells of many higher eukaryotes. (Gene Ontology, GO_0043186)

Genes (70):
- TDRD1 (tudor domain containing 1)
- DDX4 (DEAD-box helicase 4)
- TDRD5 (tudor domain containing 5)
- PIWIL4 (piwi like RNA-mediated gene silencing 4)
- PIWIL1 (piwi like RNA-mediated gene silencing 1)
- TDRD7 (tudor domain containing 7)
- TDRD9 (tudor domain containing 9)
- EPG5 (ectopic P-granules 5 autophagy tethering factor)
- TDRKH (tudor and KH domain containing)
- MAEL (maelstrom spermatogenic transposon silencer)
- DDX19B (DEAD-box helicase 19B)
- GMCL1 (germ cell-less 1, spermatogenesis associated)
- STAU1 (staufen double-stranded RNA binding protein 1)
- DND1 (DND microRNA-mediated repression inhibitor 1)
- NANOS3 (nanos C2HC-type zinc finger 3)
- DDX25 (DEAD-box helicase 25)
- DYRK3 (dual specificity tyrosine phosphorylation regulated kinase 3)
- UBE2D3 (ubiquitin conjugating enzyme E2 D3)
- TDRD6 (tudor domain containing 6)
- ALG3 (ALG3 alpha-1,3- mannosyltransferase)
- SDHD (succinate dehydrogenase complex subunit D)
- DCP1A (decapping mRNA 1A)
- CER1 (cerberus 1, DAN family BMP antagonist)
- PRG1 (p53-responsive gene 1)
- SLC25A24 (solute carrier family 25 member 24)
- NME1-NME2 (NME1-NME2 readthrough)
- DDX6 (DEAD-box helicase 6)
- MEI1 (meiotic double-stranded break formation protein 1)
- WDR77 (WD repeat domain 77)
- PDCD11 (programmed cell death 11)
- RGMB (repulsive guidance molecule BMP co-receptor b)
- NME2 (NME/NM23 nucleoside diphosphate kinase 2)
- DDX24 (DEAD-box helicase 24)
- EIF4E (eukaryotic translation initiation factor 4E)
- DICER1 (dicer 1, ribonuclease III)
- TIAL1 (TIA1 cytotoxic granule associated RNA binding protein like 1)
- XRN1 (5'-3' exoribonuclease 1)
- ANTXR2 (ANTXR cell adhesion molecule 2)
- DCP2 (decapping mRNA 2)
- NOL3 (nucleolar protein 3)
- EPGN (epithelial mitogen)
- SSPN (sarcospan)
- LPIN1 (lipin 1)
- TNP1 (transition protein 1)
- NBR1 (NBR1 autophagy cargo receptor)
- PRM2 (protamine 2)
- BLOC1S6 (biogenesis of lysosomal organelles complex 1 subunit 6)
- NR1I2 (nuclear receptor subfamily 1 group I member 2)
- KIF4A (kinesin family member 4A)
- PIDD1 (p53-induced death domain protein 1)
- PRMT5 (protein arginine methyltransferase 5)
- NGDN (neuroguidin)
- CBS (cystathionine beta-synthase)
- AGO1 (argonaute RISC component 1)
- TMOD4 (tropomodulin 4)
- SIRT6 (sirtuin 6)
- PRM1 (protamine 1)
- CPEB1 (cytoplasmic polyadenylation element binding protein 1)
- CYLD (CYLD lysine 63 deubiquitinase)
- NUP98 (nucleoporin 98 and 96 precursor)
- BBOX1 (gamma-butyrobetaine hydroxylase 1)
- CREM (cAMP responsive element modulator)
- ALLC (allantoicase)
- MMP10 (matrix metallopeptidase 10)
- TIA1 (TIA1 cytotoxic granule associated RNA binding protein)
- MAPK8 (mitogen-activated protein kinase 8)
- SMN2 (survival of motor neuron 2, centromeric)
- ZYX (zyxin)
- TYRO3 (TYRO3 protein tyrosine kinase)
- CNTLN (centlein)
